Disease: Adenoid ameloblastoma
Species: Homo sapiens
Database: Orphanet rare diseases and associated genes
Identifier: ORPHA:689430
Parent terms: is a Rare odontogenic tumor

Associated genes (1):
- CTNNB1 (catenin beta 1): disease-causing somatic mutation(s), PMID:35840721
